Megarbane Jalkh syndrome
Homo sapiens, Enrichr library Rare Diseases AutoRIF Gene Lists

Set type: genes associated with a disease
Resource: https://amp.pharm.mssm.edu/geneshot/

Genes (26):
AIMP1, ANTXR2, ARX, BBS1, BBS10, BBS2, CHST14, DHCR7, EDNRB, F5, FBN1, FBN2, FGFR1, HOXD13, LRP2, LRP2BP, MITF, NPL, POLR3A, PSAP, RECQL4, SMOC1, SOX9, SPARC, TGFBR1,
TGFBR2
